# decreased size of the otic vesicle

Organism: Xenopus laevis
Source: Xenbase phenotype annotations

An abnormal reduction in the size of the otic vesicle.

Genes whose perturbation gives this phenotype (6):
- mcrs1.L (microspherule protein 1 L homeolog): morpholino injection PMID:32891623
- mcrs1.S (microspherule protein 1 S homeolog): morpholino injection PMID:32891623
- sobp.L (sine oculis binding protein homolog L homeolog): CRISPR PMID:34414417; mRNA injection PMID:34414417
- sobp.S (sine oculis binding protein homolog S homeolog): CRISPR PMID:34414417; mRNA injection PMID:34414417
- tgfbi.L (transforming growth factor beta induced L homeolog): morpholino injection PMID:37670778
- tgfbi.S (transforming growth factor beta induced S homeolog): morpholino injection PMID:37670778

Identifier: XPO:0128906
Synonyms: abnormally small otic vesicle
